Organism: Homo sapiens
Source: Harmonizome dataset DISEASES Curated Gene-Disease Association Evidence Scores
Set type: disease
Association: gene-disease associations by integrating evidence from manual literature curation
Measurement: association by literature curation

Genes (10):
- ADAM33 (ADAM metallopeptidase domain 33)
- CHI3L1 (chitinase 3 like 1)
- DPP10 (dipeptidyl peptidase like 10)
- IRAK3 (interleukin 1 receptor associated kinase 3)
- MUC7 (mucin 7, secreted)
- NPSR1 (neuropeptide S receptor 1)
- ORMDL3 (ORMDL sphingolipid biosynthesis regulator 3)
- PLA2G7 (phospholipase A2 group VII)
- PTGDR (prostaglandin D2 receptor)
- TBX21 (T-box transcription factor 21)

Set: obstructive lung disease
